lower jaw mesenchyme
Mus musculus, Alliance of Genome Resources curated wild-type expression

Identifier: EMAPA:17916
Parent terms: is a jaw mesenchyme; part of lower jaw
Child terms with annotated genes: lower jaw tooth mesenchyme (200)
Aspect: anatomical structure

Genes expressed here (110):
- Bmp2 (bone morphogenetic protein 2): (TS24, RNA in situ) PMID:23891934; (TS22, RNA in situ) PMID:23891934; 1 more
- Il16 (interleukin 16): (TS23, RNA in situ) PMID:21267068
- Odr4 (odr4 GPCR localization factor homolog): (TS23, RNA in situ) PMID:21267068
- Timp3 (tissue inhibitor of metalloproteinase 3): (TS21, RNA in situ) PMID:9108368; (TS22, RNA in situ) PMID:9108368
- Nutf2 (nuclear transport factor 2): (TS23, RNA in situ) PMID:21267068
- Dmp1 (dentin matrix protein 1): (TS26, immunohistochemistry) PMID:25978185; (TS22, immunohistochemistry) PMID:25978185; 1 more
- Tnfrsf19 (tumor necrosis factor receptor superfamily, member 19): (TS23, RNA in situ) PMID:21267068
- Wnt5a (WNT family member 5A): (TS21, RNA in situ) PMID:19608221
- Gsc (goosecoid homeobox): (TS23, RNA in situ) PMID:14973294
- Smo (smoothened, frizzled class receptor): (TS22, immunohistochemistry) PMID:21859383
- Il11ra1 (interleukin 11 receptor subunit alpha 1): (TS25, RNA in situ) PMID:21741611
- Nat10 (N-acetyltransferase 10): (TS23, RNA in situ) PMID:21267068
- Hand2 (heart and neural crest derivatives expressed 2): (TS26, RNA in situ) PMID:12729557
- Arf4 (ARF GTPase 4): (TS23, RNA in situ) PMID:21267068
- Ntn3 (netrin 3): (TS22, RNA in situ) PMID:12889066
- Tmem132c (transmembrane protein 132C): (TS23, RNA in situ) PMID:21267068
- Runx3 (runt related transcription factor 3): (TS22, RNA in situ) PMID:14516670; (TS24, RNA in situ) PMID:14516670; 2 more
- Runx2 (runt related transcription factor 2): (TS24, RNA in situ) PMID:14516670; (TS21, RNA in situ) PMID:14516670; 1 more
- Adam8 (a disintegrin and metallopeptidase domain 8): (TS22, RNA in situ) PMID:15580619
- C2cd3 (C2 calcium-dependent domain containing 3): (TS22, knock-in reporter) PMID:34211969
- Gapdh (glyceraldehyde-3-phosphate dehydrogenase): (TS21, RNA in situ) PMID:18228199; (TS22, RNA in situ) PMID:18228199
- Sack1h (scaffolding CK1 anchoring protein H): (TS23, RNA in situ) PMID:19545854
- Nbn (nibrin): (TS22, RNA in situ) PMID:10915761
- Spire2 (spire type actin nucleation factor 2): (TS23, RNA in situ) PMID:21267068
- Scyl1 (SCY1-like 1 (S. cerevisiae)): (TS23, RNA in situ) PMID:21267068
- Slc2a1 (solute carrier family 2 (facilitated glucose transporter), member 1): (TS23, RNA in situ) PMID:21267068
- Acp5 (acid phosphatase 5, tartrate resistant): (TS26, RNA in situ) PMID:10853965; (TS26, immunohistochemistry) PMID:10853965
- Dlx6 (distal-less homeobox 6): (TS22, RNA in situ) PMID:11180832
- Ing4 (inhibitor of growth family, member 4): (TS23, RNA in situ) PMID:21267068
- Hmga2 (high mobility group AT-hook 2): (TS21, immunohistochemistry) PMID:30654938
- Brpf1 (bromodomain and PHD finger containing, 1): (TS22, knock-in reporter) PMID:24646517
- Col12a1 (collagen, type XII, alpha 1): (TS26, immunohistochemistry) PMID:28824450
- Barx1 (BarH-like homeobox 1): (TS21, RNA in situ) PMID:7669690
- Cmklr1 (chemerin chemokine-like receptor 1): (TS22, RNA in situ) PMID:9144535
- Aspn (asporin): (TS22, RNA in situ) PMID:11152695; (TS21, RNA in situ) PMID:11152695
- Msx1 (msh homeobox 1): (TS25, RNA in situ) PMID:1353971; (TS23, RNA in situ) PMID:1353971; 1 more
- Ctnnb1 (catenin beta 1): (TS24, immunohistochemistry) PMID:27015268; (TS22, immunohistochemistry) PMID:27015268
- Dcn (decorin): (TS26, immunohistochemistry) PMID:28824450
- Arfgap1 (ARF GTPase activating protein 1): (TS23, RNA in situ) PMID:21267068
- Timp2 (tissue inhibitor of metalloproteinase 2): (TS22, RNA in situ) PMID:9108368
- Crlf1 (cytokine receptor-like factor 1): (TS24, RNA in situ) PMID:15683542
- Mmp9 (matrix metallopeptidase 9): (TS22, RNA in situ) PMID:9108368
- Fmod (fibromodulin): (TS26, immunohistochemistry) PMID:28824450
- Enpp2 (ectonucleotide pyrophosphatase/phosphodiesterase 2): (TS26, RNA in situ) PMID:9853961
- Tgfbr2 (transforming growth factor, beta receptor II): (TS21, immunohistochemistry) PMID:7641785; (TS21, immunohistochemistry) PMID:9879710; 2 more
- Angptl1 (angiopoietin-like 1): (TS23, RNA in situ) PMID:21267068
- Clmn (calmin): (TS23, RNA in situ) PMID:21267068
- Igsf10 (immunoglobulin superfamily, member 10): (TS23, RNA in situ) PMID:21267068
- Timp1 (tissue inhibitor of metalloproteinase 1): (TS22, RNA in situ) PMID:9108368
- Lgr5 (leucine rich repeat containing G protein coupled receptor 5): (TS21, RNA in situ) PMID:9920770
- Neo1 (neogenin): (TS26, RNA in situ) PMID:12889066
- Gas1 (growth arrest specific 1): (TS22, RNA in situ) PMID:34796774; (TS23, RNA in situ) PMID:34796774; 1 more
- Nkx3-2 (NK3 homeobox 2): (TS23, RNA in situ) PMID:14973294
- Gja5 (gap junction protein, alpha 5): (TS22, RNA in situ) PMID:40102700
- Tgfbr1 (transforming growth factor, beta receptor I): (TS21, immunohistochemistry) PMID:9879710; (TS21, immunohistochemistry) PMID:7641785; 2 more
- Sec16b (SEC16 homolog B, endoplasmic reticulum export factor): (TS23, RNA in situ) PMID:21267068
- Apcdd1 (adenomatosis polyposis coli down-regulated 1): (TS21, RNA in situ) PMID:15465500
- Ntn1 (netrin 1): (TS22, RNA in situ) PMID:12889066
- Ptch1 (patched 1): (TS21, RNA in situ) PMID:34796774; (TS22, RNA in situ) PMID:34796774; 1 more
- Tmsb10 (thymosin beta 10): (TS22, RNA in situ) PMID:24623079
- Shh (sonic hedgehog signaling molecule): (TS21, RNA in situ) PMID:34796774
- Wrnip1 (Werner helicase interacting protein 1): (TS23, RNA in situ) PMID:21267068
- Clec10a (C-type lectin domain family 10, member A): (TS22, immunohistochemistry) PMID:9613827
- Vim (vimentin): (TS24, immunohistochemistry) PMID:22476899; (TS22, immunohistochemistry) PMID:22476899
- Bcl11b (B cell leukemia/lymphoma 11B): (TS22, immunohistochemistry) PMID:22629441; (TS24, immunohistochemistry) PMID:22629441
- Dlx2 (distal-less homeobox 2): (TS21, immunohistochemistry) PMID:7554927; (TS22, immunohistochemistry) PMID:7554927
- Lhx8 (LIM homeobox protein 8): (TS21, RNA in situ) PMID:9570771
- Gli3 (GLI-Kruppel family member GLI3): (TS22, RNA in situ) PMID:9655803
- Sox2 (SRY (sex determining region Y)-box 2): (TS24, RNA in situ) PMID:23462476; (TS22, RNA in situ) PMID:23462476
- Axin2 (axin 2): (TS21, RNA in situ) PMID:15042511; (TS22, RNA in situ) PMID:15042511
- Bmp4 (bone morphogenetic protein 4): (TS21, RNA in situ) PMID:10704389; (TS21, RNA in situ) PMID:23891934; 2 more
- Runx1 (runt related transcription factor 1): (TS21, RNA in situ) PMID:14516670; (TS22, RNA in situ) PMID:14516670
- Dlx5 (distal-less homeobox 5): (TS22, RNA in situ) PMID:11180832
- Sema3a (sema domain, immunoglobulin domain (Ig), short basic domain, secreted, (semaphorin) 3A): (TS26, RNA in situ) PMID:15604101; (TS22, RNA in situ) PMID:15604101; 1 more
- Pitx1 (paired-like homeodomain transcription factor 1): (TS21, RNA in situ) PMID:9226452
- Fam91a1 (family with sequence similarity 91, member A1): (TS23, RNA in situ) PMID:21267068
- Fap (fibroblast activation protein): (TS23, RNA in situ) PMID:21267068
- Bmp7 (bone morphogenetic protein 7): (TS21, RNA in situ) PMID:23891934
- Osr1 (odd-skipped related transcription factor 1): (TS21, RNA in situ) PMID:19389375
- Gpx7 (glutathione peroxidase 7): (TS23, RNA in situ) PMID:21267068
- Dpyd (dihydropyrimidine dehydrogenase): (TS23, RNA in situ) PMID:21267068
- Maob (monoamine oxidase B): (TS23, immunohistochemistry) PMID:12900932
- Msrb3 (methionine sulfoxide reductase B3): (TS23, RNA in situ) PMID:21267068
- Traf6 (TNF receptor-associated factor 6): (TS21, RNA in situ) PMID:12711536
- Alx3 (aristaless-like homeobox 3): (TS22, RNA in situ) PMID:9676189
- Lhx6 (LIM homeobox protein 6): (TS21, RNA in situ) PMID:9570771
- Pax1 (paired box 1): (TS21, RNA in situ) PMID:8187635
- Bgn (biglycan): (TS26, immunohistochemistry) PMID:28824450
- Frzb (frizzled-related protein): (TS22, RNA in situ) PMID:30256452
- Pecam1 (platelet/endothelial cell adhesion molecule 1): (TS21, immunohistochemistry) PMID:30837894
- Postn (periostin, osteoblast specific factor): (TS21, RNA in situ) PMID:15042709
- Mepe (matrix extracellular phosphoglycoprotein with ASARM motif (bone)): (TS22, immunohistochemistry) PMID:26428891
- Tlx1 (T cell leukemia, homeobox 1): (TS21, RNA in situ) PMID:7908826
- Cxcl12 (C-X-C motif chemokine ligand 12): (TS22, RNA in situ) PMID:10479460
- Dner (delta/notch-like EGF repeat containing): (TS23, RNA in situ) PMID:21267068
- Ncam1 (neural cell adhesion molecule 1): (TS22, RNA in situ) PMID:12489161; (TS22, immunohistochemistry) PMID:12489161
- Dact1 (dishevelled-binding antagonist of beta-catenin 1): (TS22, RNA in situ) PMID:20170752; (TS21, RNA in situ) PMID:20170752
- Sost (sclerostin): (TS23, RNA in situ) PMID:38274045
- Mmp2 (matrix metallopeptidase 2): (TS21, RNA in situ) PMID:1373140; (TS22, RNA in situ) PMID:1471951; 2 more
- Atp6v1b1 (ATPase, H+ transporting, lysosomal V1 subunit B1): (TS23, RNA in situ) PMID:21267068
- Hacd1 (3-hydroxyacyl-CoA dehydratase 1): (TS21, RNA in situ) PMID:10644438
- Tgfb1 (transforming growth factor, beta 1): (TS21, immunohistochemistry) PMID:3320058
- Gdnf (glial cell line derived neurotrophic factor): (TS22, RNA in situ) PMID:8808409
- Col14a1 (collagen, type XIV, alpha 1): (TS26, immunohistochemistry) PMID:28824450
- Pgk1 (phosphoglycerate kinase 1): (TS21, RNA in situ) PMID:18228199; (TS22, RNA in situ) PMID:18228199
- Dkk1 (dickkopf WNT signaling pathway inhibitor 1): (TS21, RNA in situ) PMID:38274045; (TS23, RNA in situ) PMID:38274045
- Amacr (alpha-methylacyl-CoA racemase): (TS23, RNA in situ) PMID:21267068
- Dicer1 (dicer 1, ribonuclease type III): (TS24, immunohistochemistry) PMID:27064596
- Pianp (PILR alpha associated neural protein): (TS21, RNA in situ) PMID:40102700
- Sned1 (sushi, nidogen and EGF-like domains 1): (TS22, RNA in situ) PMID:15162516

Further genes annotated to more specific terms (155):
Acta2, Alcam, Aldh1a1, Aldh1a2, Aldh1a3, Becn1, Bglap, Bglap2, Bmpr1a, Bmpr1b, Bmpr2, Brd9, Bsg, Btrc, Casp12, Casp3, Cd34, Cdc50b, Cdk4, Chrd, Cldn11, Cldn5, Cnbp, Col1a1, Cpne7,
Crabp1, Crabp2, Creb3l1, Dab1, Dact3, Dkk2, Dkk3, Dlx1, Dlx3, Dlx4, Dnaja1, Dspp, Eaf2, Egfr, Egr1, Ehmt2, Eif3i, Emx2, Epas1, Erbb2, Etv5, Fam20c, Fgf10, Fgf3, Fgf4,
Fgf9, Foxb1, Fxn, Gli1, Grem1, Gtf2i, Gtf2ird1, Hey1, Hey2, Hhip, Hif1a, Hnrnpab, Hnrnpr, Hoxb6, Hsp90aa1, Hspa8, Hyal2, Ibsp, Inhba, Itga4, Itgb5, Kctd1, Kdr, Kif4, Klf4,
Lef1, Lin28a, Lrp4, Ltbp3, Ly6a, Map1lc3a, Mcam, Mcm5, Mcm7, Mdk, Mir143, Mir145a, Mir875, Mki67, Mmp11, Msx2, mt-Atp6, Nanog, Nes, Notch1, Notch2, Nt5e, Nucleolin, Pax9, Pcdhga12,
Pcna, Pdgfa, Pdgfb, Pdgfra, Pdgfrb, Pdlim7, Prkar1a, Prnp, Prph, Prrx1, Prrx2, Ptprc, Rab23, Rbp1, Reln, Rpl21, Satb2, Sdc1, Sdc2, Sdc3, Sdc4, Sema3b, Set, Six1, Slc26a2,
Slc2a2, Smoc2, Snai1, Sostdc1, Spp1, Spry4, Tbx2, Tcf7, Tead1, Tfap2a, Tfap2b, Tgfb2, Thy1, Tjp1, Tnc, Tor1aip2, Traf1, Traf4, Tuft1, Vsnl1, Wnt10a, Wnt10b, Wnt11, Wnt4, Wnt5b,
Wnt6, Xbp1, Yeats4, Zeb1, Zfp354c
